microRNA set: Cdc34
Species: Rattus norvegicus
Database: miEAA, miRTarBase mature

microRNAs (1):
rno-miR-133a-3p
